Relations of Homo sapiens TRIM63 in MSigDB transcription factor motif sets, through Pathway Commons

TRIM63 has its expression controlled by AR; FOXF2; FOXO1 [PMID 18612045, 24920680, 27869526]; FOXO3 [PMID 18612045, 24920680, 27869526]; FOXO4; LMO2; MEF2A; NR3C1 [PMID 18612045, 24920680, 27869526]; PGR; SPI1; SREBF1; TBP.